Organism: Homo sapiens
Source: Probes & Drugs

Targets (4):
- AMPC: biochemical pActivity 4.05
- NPSR1 (neuropeptide S receptor 1): biochemical pActivity 4.9
- RORC (RAR related orphan receptor C): biochemical pActivity 4.45
- TSHR (thyroid stimulating hormone receptor): biochemical pActivity 4.6

Compound: WAY-304221
